Organism: Rattus norvegicus
Source: miEAA, GO Annotations indirect mature

microRNAs (18):
- rno-miR-34a-5p
- rno-miR-30c-5p
- rno-miR-16-5p
- rno-miR-27b-3p
- rno-miR-181a-5p
- rno-miR-30c-1-3p
- rno-miR-30b-5p
- rno-miR-190a-5p
- rno-miR-30a-5p
- rno-miR-1-3p
- rno-miR-15b-5p
- rno-miR-29a-3p
- rno-miR-7a-5p
- rno-miR-18a-5p
- rno-let-7a-5p
- rno-miR-7b
- rno-miR-145-5p
- rno-miR-203a-3p

microRNA set: response to gamma radiation (GO:0010332)
